Gene set: PMC1436036__F12
Species: Homo sapiens
Database: Harmonizome dataset PFOCR Pathway Figure Associations 2023
Description: Core signaling pathway downstream from V2R occupation in IMCD (Pathway Figure Optical Character Recognition, )
Study: PMC1436036
Link: https://pfocr.wikipathways.org/figures/PMC1436036__F12.html
Set type: pathway

Genes (18):
ACTB, ADCY3, ADCY6, AQP2, ARRB2, AVP, AVPR2, GAPDH, GNAS, GRK4, MYH10, MYLK, PDE1C, PDE2A, PDE7A, PRKAR1B, RYR1, STX7
